Organism: Homo sapiens
Source: Harmonizome dataset Allen Brain Atlas Prenatal Human Brain Tissue Gene Expression Profiles
Set type: tissue
Association: gene-tissue associations by differential expression of gene across tissues
Measurement: gene expression by microarray

High expression (774):
SMOX, CYP4Z2P, CEMP1, FXYD6, MYO1A, COL23A1, ATN1, AKAP3, PLXNA1, NCMAP, AKR1D1, CGB5, BEST1, LOC100287728, CDK15, TCHH, TRMT2A, SOWAHA, ZNF648, ZNF350, FBXL9P, PEX39, SELPLG, SPATA31F3, STARD5,
ATXN3L, SLC7A3, IL36A, TRPV6, TAS1R1, NUTF2, OPRD1, SH2B1, KLHL40, OR3A2, TRIM50, DNAL4, HMGA1, GPRASP3, C10orf71, CYP19A1, LRRC45, CCDC3, OR1D2, EREG, CYP4F8, POMGNT1, TNFRSF10C, OR4M1, CXCL8,
KIF18B, AIPL1, OR2M3, ADAM30, DISP1, RADX, AMPD2, LINC01554, MED26, LCMT2, MRPL20, ADRA2B, LOC727983, HIGD1C, LINC00342, FBXO42, IGFL3, MRPS24, LINC01599, PKP1, CCDC83, CBX6, DGCR2, LOC439951, LIM2,
SPINK6, COX7A1, LTO1, UBALD2, SLC19A1, PTPA, IQCF3, TREM1, SLC26A9, CXCL6, DMRT3, RAB30, CARNS1, HSFX1, PTPN6, TMEM205, CTLA4, CHMP4B, ARHGAP36, RNPEPL1, WWTR1-AS1, ZSCAN4, SLC23A2, MICALL2, SCN5A,
OSBPL10, NANP, NIPAL3, FMR1NB, RPS4Y2, C6orf15, FEZF1, MSANTD4, MAN2A2, CITED1, FAM74A4, HTR7, ZNF671, FTCD, MAPK8IP1, PRSS30P, C1QTNF8, OR8A1, SSR4P1, MKNK1, MAP3K21, CYP4V2, AHNAK2, GRIN3B, LINC02873,
NXPH2, HPR, FLJ38576, HIF3A, NDUFA11, PCDHGC5, SST, NPY, MT1A, TMEM259, TAOK3, AGBL2, CLEC1A, LUZP4, NHERF4, LILRA3, NKAIN3, ESR1, TSPOAP1, MATN1-AS1, GPRIN2, CIB4, FRAT1, DGKK, LONRF2,
OGFR, XAGE2, FAM74A1, SAC3D1, CCL18, SEC61G, ABLIM3, SLC47A2, LOC728470, SMIM43, MACC1, IL13, TNFRSF25, RNF103, MED29, NDUFC1, HSPA1A, TNFSF18, PNLDC1, NOVA2, KBTBD12, ZDBF2, TPTE2P3, PCYT1B, CDH1,
ATP12A, HTR4, YIPF7, SUPT20HL1, BLCAP, TBC1D3F, GOLPH3, SYPL2, CBX5, KCND1, IL5RA, RNF148, CDX4, ATG9A, LOC728637, SLAMF1, QRFPR, LINGO3, TNP1, ACOXL, CORT, C1orf87, IGHMBP2, LINC-PINT, FYB2,
BOLA1, MAML2, ADGRE2, SLC25A25, NLGN2, MAGEL2, TYR, COX14, TMEM130, LINC00574, EXOC3L1, NDUFS6, GABRE, FLJ33534, OSER1, FGF20, TNNT1, HYDIN, SLC43A2, LOC440084, TMEM190, C11orf16, KIF19, MALSU1, TINCR,
CALCA, PBDC1, STAT5A, HLA-DQB1, FXYD3, TAP2, GJB6, FREM3, LIMS2, UGT2B11, PTPRM, PARP3, CES4A, ZBTB24, BRPF3, TRIM62, SIGLEC12, PAXIP1-DT, C11orf65, RGS13, CHRM4, NOP14, GNA12, PHLPP2, LOC200726,
MGAT3, AHCYL1, FSIP2, FRS2, TMED6, SRP19, C8orf44, CXorf58, ADRA1A, SLC34A2, ANKRD40, LINC00313, ZCRB1, ALOX12, BSN, CIMIP1, AMY2A, PDGFB, FICD, PTPRS, MESP2, SLC2A11, CHST5, COLQ, ZNF441,
ANKDD1A, TOLLIP, SRSF8, HTT, VPS37D, CLCN7, GNRHR, NRN1L, KLK5, COL7A1, CAPS, RCAN3, CAMKMT, ACKR4, MRPL57, MT1G, CCDC190, M1AP, COL21A1, SURF2, SCGB2A1, TXNL4A, CNTN2, CHRNA9, HRH1,
RPP25, DNAAF6, RPS6KL1, AHI1, VAMP2, FAM238C, TMEM82, SAXO5, ARHGAP26, TLL2, ARMC2, MTLN, WIPF2, LRRC73, LOC199882, DES, MECOM, SIDT2, HERC2P4, CAMP, NDUFA12, PLEKHH2, OR52N2, TLK1, LOC100128398,
RAVER1, DGKE, OR2T33, FLJ30679, PATL2, ARSJ, ZNF710, IRF8, DLX6, CIMAP1B, LINC01590, DAAM2, NEK11, CHRNA10, RELT, IL1B, PPP1R13B, ACOT12, RYR1, CSRP3, CSTF3, LOC100128174, HHIP-AS1, ERP29, CALCB,
ZZZ3, LGALS7B, NWD1, WWOX, PTGER1, HOXD8, DNAAF1, LIMK2, PELP1, SCN8A, CALCR, ZNF23, OR2T34, MAMLD1, C1QTNF6, MORN5, LOC646127, FAM217A, STK26, TAGAP, HELZ, MIA, CT45A6, STOML3, FKBP2,
AQP4-AS1, BAIAP3, GRB10, S100A8, DNAJC5, TRDN, TMEM272, DAGLA, PRLR, CEP83-DT, ATP8B1, MYORG, TMTC1, HORMAD2, C4A, CYP4A11, KCNK6, USP20, PRODH, CAMTA1, RENBP, MIOX, MT2A, HOATZ, CCDC170,
NRP2, ASH1L-AS1, FAM131C, SLC25A42, PAGE4, PLA2R1, DDX54, CFAP73, MT1B, KRT24, IL1RN, MDM4, LINC00029, TPSG1, ABCC6, PIP4K2B, CIMIP2B, GNA15, MED10, KLK7, TPST1, AGRN, MED12L, ASTN1, HEPACAM,
LIMK1, NOCT, ABHD11, DKFZp434L192, GRAMD4, EMILIN1, DCAF11, DNAH6, MYLK4, MTM1, DUSP3, PITX1, LOC644662, GLYATL1, UQCC3, LRRC20, OR5D14, PLEKHA4, GLYATL1P2, SNPH, UBAP1L, EFCAB11, ENHO, HTR2C, ASPHD1,
TPD52L1, LHX8, GKN2, STX19, OR2T8, CMPK2, PRXL2B, NTRK1, IL1RAPL1, ADAM29, SLC9A8, ITM2C, SLITRK2, SLC38A12, BOLA3, GCSAM, CPT1C, DCDC1, TM9SF4, ALDH8A1, CFHR5, LOC100134173, ZNF70, WNT10A, CAPSL,
CTAGE6, KCNU1, TRAF3IP2-AS1, SETX, LOC100270746, FAM222A, GPR137, SLC25A45, DCUN1D2, NEK9, MNX1-AS1, DOCK8, MTHFD2L, VKORC1L1, DNAH12, IGLL3P, CCDC198, UBFD1, CRYBA4, CARD18, MGC2889, BCL2A1, IL17RD, HLA-DQB2, GBF1,
GFRA1, CFD, DAB2IP, EEIG1, MT3, HSPB8, TRAPPC2L, DDIT4, MT1H, FTCDNL1, PPP1R9B, CERT1, GRID2, ZNF804A, SLC46A2, TRIB1, LOC729839, OTP, CRELD2, AGFG2, IL17RA, PLEC, GNRH1, TIMM13, NDUFA3,
TXLNGY, WEE2-AS1, GLG1, NLRC5, CPO, IGSF1, LOC645166, POU2AF2, PATE2, DNAJC3-DT, ACBD7, MARVELD3, CYP11B2, TACSTD2, TMEM74B, SLC6A10PB, SURF4, COA6, GREB1, SUMO3, AGMO, CENPVL1, MICOS10, AJUBA, ATP6V1G2,
HDAC6, LARP1BP1, ZBTB7C, GLRA3, LYPD4, LINC02076, MROH3P, ATP13A5, TPH2, INCENP, GSTM3, HYPK, IMPACT, RAP1GAP2, SRD5A2, LOC400684, SCN2B, MIR7-3HG, POM121C, LOC100288911, GLIPR1L2, C11orf97, FAM174B, CFAP95, AMY1B,
FSTL5, TNFRSF11A, CNTNAP5, GAL, FXYD1, CFAP276, SPMIP10, CFAP74, SNHG10, DENND6A, SPCS1, MED9, TRIM72, GPR50-AS1, GCH1, LCAT, KRT80, ZNF558, GOSR2, CLSTN1, ZNF875, CIMAP3, RASAL3, HSBP1L1, IL10RB,
MYH1, COX8A, BSPRY, ADIRF, USP15, ROMO1, SLC6A11, TBC1D24, TTLL13, BEX5, FIS1, KLF15, ZNF774, ITPKB, B3GNT1, CTIF, LITATS1, SGPP1, DLGAP1-AS2, DICER1-AS1, RTL5, DEFB124, MT1L, ARTN, ATP13A2,
LOC728100, S100A9, EHD2, ANGPTL8, MRPL33, LRRC8A, PLPPR2, SOX6, CFAP144, F2RL2, MUC3A, ABTB3, CT45A1, HGF, SCN11A, POU4F1, AGAP1, MYOM1, LGALS7, CTNNA3, LINC00626, TERF1, PPP1R3D, TEDAR, KCNT1,
STXBP6, RUNDC1, ZKSCAN4, LHX6, HPSE, SCARF2, NOL4, UBALD1, DNAH9, ACTA1, AMER1, RRAD, LSM6, MAGEA8, ADCYAP1R1, SLC45A1, VDR, C10orf105, SAXO2, MC3R, SASH1, SULT1A4, MAP3K5, NDUFA1, KLK13,
DIPK2A, TMEM91, PACSIN1, PPARGC1B, SLC22A13, C5orf47, NR2F1, LINC03124, TNFSF11, ANKMY1, ERAS, EPS8L2, SLC5A7, CACNA1H, WIPI2, PEG10, LAMTOR4, GSTA1, MRAP, ANKRD42, ZNF502, DHDH, LOC100507530, TENT5A, GALNT13,
CBX7, NAPSA, U2AF2, AIFM1, RASEF, PRNP, HDHD2, IL17B, ZCCHC2, PAXX, PTPRA, MRPS26, PDXDC1, TSPAN33, GPR62, KLRG1, TMEM258, SYTL1, ADGRA1, PLCB2, COXFA4L3, SLC27A5, CFAP221, MYL7, SCN7A,
LRP2BP, ENPP6, UQCC2, PJA1, PHLDA3, POM121L8P, CACNA2D4, CCDC163, NACC1, GLI1, SFRP4, C11orf52, IDUA, HCAR3, UGT2B7, GMPR, TNIP3, STOX2, KCNK7, ZBED10P, FOXH1, NEURL4, LOC100128922, DNAAF19, GRAMD2B,
UTP23, CDH22, ABHD14B, PRSS1, LOC100129291, CEBPB, BRICD5, GFAP, OR8D4, KDM1B, CFC1, NAALAD2, SNX27, SPAG6, STK36, CIBAR2, TEX29, GEMIN8P4, MEG3, HTR1D, PDCD6, UQCC5, SLC41A3, CFAP47

Low expression (799):
OR12D3, NAIF1, TGM3, SCML2, SPATA3, RCL1, SPRR1B, CDH5, MIA2, ZNF770, SLC17A3, GMNC, SLC22A6, SULT1C3, PLIN4, LGALS4, LOC284009, PCDH1, GZMK, LOC100130815, GAPT, ANXA9, OR2M7, CHRNA6, CYP24A1,
HR, CFAP97D1, LSR, DPEP2, TSLP, PCDHGB5, CCL17, GALNT6, PGPEP1L, CLEC9A, HTR3B, S100A14, WFDC11, ZFX, IL22RA2, NUP50, ODAM, OR4F3, ZNF627, EXO5, GGT1, SLC34A1, ARMCX1, ARHGEF38, FER1L4,
POU2F2, SEC22B, MAGEA5P, PDE6H, BARHL1, FNDC1, TCN1, USP12, ZNF833P, UMODL1, APOL5, MICALL1, CFAP46, CCDC66, TWIST1, OR2A2, CNPPD1, LGR5, CRIPTO3, ADAMTS8, SULT1C2, EPB42, HHATL, VIT, PLA2G4D,
ADH1C, PCDH12, OR13H1, SPINK4, C1QTNF7, KIAA1614, KANSL1L, KRTAP3-1, SCYL2, GJA9, ZNRF2, PLVAP, AGAP2, IFNA16, LRG1, BST1, KIRREL3-AS3, PALM3, NEB, ZNF341, SLC35G4, LOC441455, CBFA2T2, PDCL2, TSKS,
RAB20, JCHAIN, GARIN1A, LOC100128816, BMPER, EVI2B, GUCY2F, QNG1, DKFZP434F142, RLN3, OR8B3, LRCOL1, NTN3, COX4I2, EPB41, SLC1A7, ZNF407-AS1, CALML6, GDF3, PACSIN3, ZNF74, ODF1, FDXACB1, CLDN16, GPR137C,
KRTAP19-7, GJA5, NUP188, ZNF300P1, RBM33, GJC3, RIN3, PNPLA2, TAS2R9, ZNF382, SLC14A1, CAPN8, SPATA32, CRHR2, HSPG2, LRRC8E, ZNF398, CCN2, DUSP21, KLHL9, ALDH3A2, BNC1, SLC25A2, NKG7, ZNF747,
KRTAP4-11, TSSK3, WASHC2C, POLR1A, SOX14, OR10W1, ALOXE3, CALHM5, NUFIP1, TRAPPC3L, ZNF681, SMTN, PLA2G10, PURG, GGTLC2, BCAR4, ADAMTSL4-AS1, RARG, PSG9, TRAF6, DIO2, PCP2, CRLF2, BNIPL, APBA1,
LOC729603, NFIL3, SEC14L5, XAGE3, GRK7, SRGAP2C, PADI2, CEP120, COP1, TTTY6B, SLAIN2, MYL9, SLC5A1, ZG16, LOC100129434, KCNJ15, PCDHGA2, FDCSP, BACH1, MYNN, INIP, PHF7, NUMBL, PCDHGA3, APOC3,
PRAMEF7, DUSP6, C1orf210, RNF166, IRS2, MS4A12, FRG2C, GGT2P, MRPS7, SLC22A25, CASP5, CCDC136, SNED1, UBL4B, AIRE, CDH11, VWA2, LINC00315, ABCC12, CSF1, PROKR2, CSNK2A1, IL6, EEF1A1, SSX5,
NFX1, LYPLA2, THPO, LMOD3, OR2S2, TFRC, KCNK5, GLIS3-AS1, DMBT1, EBI3, ZNF507, PDCD1, PSMD13, NOTUM, LOC727820, MYO1B, C16orf78, EPSTI1, LOC100286895, GHRL, RPL32P3, CERCAM, PICSAR, PFKFB1, GPX5,
GP6, CERS6, CPNE9, TRIM64B, NAA60, TBL1XR1, ZNF16, LY75, CYP27C1, PVALB, SIM2, HPS6, SLC6A20, ST6GALNAC2, TMEM171, CYP2C18, C6orf62, PLA2G4E, DNM1P35, LINC02908, S100A5, LENG9, RGPD4-DT, MST1R, ESM1,
PPIP5K2, CACNA2D1, GPR173, PADI6, LOC393078, FBXO28, SLC25A24, TSHB, WDR48, EGLN1, MIR4453HG, GPR179, PRICKLE3, NAP1L4, NECAB3, SRPK3, ZNF224, KLHL6, RAX, LOC389831, ADM, SNX29, LGALS12, SUN2, IL36R,
DUSP1, TBC1D23, DND1, ZNF121, ARID3A, TBC1D17, COL17A1, TMEM200C, DNA2, LOC100288798, FGF22, SCP2D1-AS1, MICU1, SCRT1, IRX6, NUTM2E, LCNL1, CFHR4, POMK, TDRD1, AAR2, G6PD, GIPC2, ACTL8, ZNF701,
FCN1, HAND2, ADORA2A-AS1, BLTP3B, EIF2S1, LOC100289026, BMX, TGIF2LX, USP19, SAMD8, FCF1, CASQ2, DNTTIP2, KRTAP20-3, DDX19B, LAMA5, SLC47A1, SNX4, GZMB, OASL, PRDX3, MAS1, NR5A2, ARMH3, DHX15,
RUVBL1, BZW1, HAND1, KRTAP5-11, DGKQ, FRMD7, PGK2, DPPA5, TLR10, IL18, CSNK1A1, LGALS9, FIP1L1, INTS4P1, ZNF260, INTS6, GH2, PNKP, MRGPRX4, APOBEC3G, STPG4, OXR1, SFMBT2, IZUMO1R, SLC6A17,
THAP2, TMEM236, PRSS42P, CDC23, CD180, ZNF879, IL38, LCN8, LINC00239, HTR6, SIX5, LOC100132062, SP100, NTMT2, KRTAP3-2, AURKC, LOC340085, ASAP1-IT1, WDR20, MDN1, FOXA1, TRIM55, SPANXB1, OR5K4, RBM12,
ADGRF5P2, SPI1, LOC220077, CLCN1, ATP4A, FOXD3, TMEM92, SPATA12, IL1R1, LOC100128108, HCG27, ARID1B, STKLD1, H6PD, MCL1, GLB1L2, CLDN6, RNF139, PLN, ZNF799, PCDHGC3, SHISA6, ZNF320, HSD17B3, MAGEA1,
MRO, OR7C2, TRIM77, LRRC9, KLRF1, CCL14, ADRB3, C9orf57, PPP2R3C, MYO1H, DPEP1, PSMC1P9, CHML, DCST1, IFNL1, CCDC13, ZNF322, AFF3, TRPV4, GPR32, UBQLN4, SLC19A2, KRT38, ZNF678, PDCL3P4,
ZNF562, RETNLB, LOC100127886, SLC10A3, FXYD5, FZD10-AS1, PIP5K1A, FBXW10B, TRIM42, USP39, MAGI2, IGSF23, NFIC, REG1A, KRT83, TMOD3, PPP1CB, CELA2B, CLDN19, BCL2L15, OR3A3, DNAJC2, CYP7A1, FOXA3, STXBP2,
WDHD1, LTN1, PGF, TPRX1, SMIM1, SPRY4, BRS3, ZNF419, CPS1, SOSTDC1, TTC24, PDSS1, AP1AR, S1PR4, ZNF197, DOLPP1, SEPTIN6, CD3D, GCKR, GNL1, OR2A12, CEP135, METTL27, PCDHB18P, ZNF263,
RHPN2P1, HIF1A, P2RY8, PTGDR, UCP1, TMEM253, CABP4, AAK1, CCDC192, LURAP1, TNNC1, FCGR3B, PIK3C3, MDS2, PRSS16, KITLG, PDE6A, PAH, CYP4F11, ATF2, JPH2, HBBP1, TEKT4P2, CALML5, ACTRT2,
BCL2L13, SLC66A1, KIFC2, RNPC3, CD226, LINC00615, ZNF56P, MTMR7, CEACAM1, TMEM144, REG3A, ACRBP, VWA5B2, QPCTL, MFSD8, DNAJC27, PCDHA13, LSG1, EBLN2, CCL27, CPB1, NOXRED1, ZNF137P, ARID3C, TSEN2,
CXCR1, C1GALT1C1, TMEM181, LINC00671, ZNF345, ACSBG2, ANKS3, CCNG1, CLINT1, STC2, LOC100240734, OR2A4, ZNF665, FGF4, TRIOBP, TLX1, METTL3, LOC100506282, UBE2D1, ABCA12, WNT5B, IFNA1, CWF19L1, DLGAP2, C11ORF48,
GMEB1, C22orf31, TRIM3, SCN4A, SERPIND1, FRMD5, GPR35, SLC25A46, ZNF440, PRSS57, TOP6BL, ANKRD50, MAMSTR, CHST4, ZNF230, C1QTNF9, ACAT1, PLEKHG6, PHC2, TRIM35, OR52R1, PRICKLE4, ARK2N, SDHA, PRAP1,
TNFRSF8, MESTIT1, TFAP2E, PRR15, MIXL1, TNNT2, POU2F3, SEPTIN12, TNFRSF18, SIRPD, TMEM131L, SPATA31E1, SLC10A2, PKD2L1, LIMS3, SLC6A6, LRRC40, CATSPER4, PINX1, PROX2, APOBEC3D, GRPR, AZU1, ICA1L, OXA1L,
OSGIN1, USHBP1, OR14A16, CYB5R4, ZNF432, CASP16P, TFF1, EPCIP-AS1, AMOTL1, TINAGL1, TMEM273, PRR23B, CD1E, MT4, SF3A3, GPR176, LBX2, SRC, NLRC3, FLJ13744, EPB41L4A-AS2, ESCO1, ADAM20, C11orf86, GAS6,
KRTAP6-2, SERPINA11, ACKR2, PAX5, PWAR5, ZNF781, CLEC12A, FBXO24, KRT74, SDHAP1, RASA1, ZP2, SLC6A5, TAF6, NYAP1, ZNF606, NUTM1, D2HGDH, TPSAB1, OR10K2, CD3G, KMO, MTFR1, KLK8, VPS26C,
LINC00158, LHFPL7, ZMYND11, TMEM71, OR6T1, DPP3, HYAL1, CEP290, VPS37A, OR10G8, TPSD1, FASTKD1, CD34, C11orf58, OR4D2, OPA1, MYH9, ACACA, RASSF2, ZNF683, CCT2, PKDCC, MME, MMP7, FBXW11,
CHKB, PTPRCAP, CNKSR2, CCL16, ITCH, MAFIP, WDR45, FGD4, RCOR3, CBLL1, ANO7, TLX3, MED12, VPS26A, GRID2IP, ZNF766, CRNKL1, NPSR1, ZNF75A, UBE2H, CARMN, COPS2, LOC100130507, CASP12, SPATA31G1,
AFP, POC5, PROKR1, GAL3ST4, TULP2, NEU2, LRRIQ3, KLHL11, ZNF610, OR10J5, SP4, ASB15, SPRR2C, STAB2, ZNF449, AHCY, AGFG1, PPP4R2, MTRF1, ZNF750, LY6G6F, GPR157, KBTBD3, NOX1, CCT8L2,
NUDT5, PIK3CG, TRIAP1, FLJ32154, TAB3, H3Y1, BIN3-IT1, ADAMTS13, HDX, PTCH2, VPS13C, KTN1-AS1, GRM4, SOST, TAF1C, FLJ20712, DOCK2, SPRR4, LIF, GDI2, SEC24C, ZNF213, LOC440570, DNAJB13, BCL2L11,
DCHS2, BAHCC1, ZNF485, SEC24B, RS1, BCL10, AMHR2, SIGLEC17P, MYCBPAP, OR6K2, MS4A3, DEFB119, C6orf120, BMPR2, SIGLEC15, ZNF704, ZNF598, PLEK2, IRGC, GMIP, NARS1, DERL1, LOC440173, RPS6KA5

Gene set: caudal subdivision of medial nucleus
